Set: PMC9908547-41380 2022 1828 MOESM2 ESM.xlsx-ST12-Supplementary Table 12 Genes Implicated In SD Via Positional Or Chromatin Interaction From SNPs Associated With SB With P-Value Less Than 5 X 10-6 KLF6
Species: Homo sapiens
Database: Enrichr library Rummagene transcription factors
Study: PMC9908547
Set type: gene sets mined from supplementary tables of open-access papers
Resource: https://rummagene.com/

Genes (96):
ACVR1 ADM ALDOC AMPD3 ANKRD13B ARRDC1 BATF2 BRD10 CACNA1B CARD9 CBX7 CDC42EP2 CDCP2 CDH12 CFL1 CORO6 CPT2 CTNS CYB5R5 CZIB DNAJC19 DNLZ DPH7 EHBP1L1 EHMT1
EIF4E3 EIF4G2 ENTPD8 ENTR1 ESR1 FAM89B FBXO39 FRMD8 FRMD8P1 FXR1 GAL3ST3 GLIS1 GPBP1L1 GPR27 GPSM1 GRID2 GRIN1 INPP5E IRAG1 LYVE1 MAST2 MLANA MRPL41 MUS81 MYO18A
NASP NDC1 NELFB NLGN1 NOTCH1 NOXA1 NSMF OVOL1 P2RX5 PARS2 PHLDA2 PIK3R3 PMPCA PNPLA7 POMGNT1 PRDX1 PROK2 PRR16 PTCHD4 QSOX2 RNF141 ROBO2 RPS6KA2 RUNX1T1 SCP2
SCYL1 SEC16A SF3B2 SHQ1 SLC25A45 SLC29A2 SNAPC4 SPAG5 SSH2 STPG3 TCEANC2 TEKT1 TMEM41B TOR4A TRAF2 TSPAN1 TTC22 UPP2 YIPF1 ZMYND19 ZNRD2
